Organism: Homo sapiens
Source: Human Phenotype Ontology gene annotations

Genes with this phenotype in their diseases (3):
- B3GALT6 (beta-1,3-galactosyltransferase 6): B3GALT6-related spondylodysplastic Ehlers-Danlos syndrome (ORPHA:536467, occasional)
- FBN2 (fibrillin 2): congenital contractural arachnodactyly (OMIM:121050); Congenital contractural arachnodactyly (ORPHA:115, very frequent)
- PLOD1 (procollagen-lysine,2-oxoglutarate 5-dioxygenase 1): Kyphoscoliotic Ehlers-Danlos syndrome due to lysyl hydroxylase 1 deficiency (ORPHA:1900, occasional)

Phenotype: Congenital kyphoscoliosis
Identifier: HP:0008453
Parent terms: is a Kyphoscoliosis
